Organism: Homo sapiens
Source: Enrichr library PFOCR Pathways 2023
Set type: genes read from a pathway figure of a published paper
Resource: https://pfocr.wikipathways.org/

Genes (10):
- MMP13 (matrix metallopeptidase 13)
- SMO (smoothened, frizzled class receptor)
- IFT20 (intraflagellar transport 20)
- INTU (inturned planar cell polarity protein)
- PTCH1 (patched 1)
- ACAN (aggrecan)
- ADAMTS5 (ADAM metallopeptidase with thrombospondin type 1 motif 5)
- ARF4 (ARF GTPase 4)
- LRP1 (LDL receptor related protein 1)
- TIMP3 (TIMP metallopeptidase inhibitor 3)

Gene list: PMC7072529 F1
Study: PMC7072529
